GO term: G/U mismatch-specific uracil-DNA glycosylase activity
Species: Bos taurus
Database: Gene Ontology annotations
Description: Hydrolyzes mismatched double-stranded DNA and polynucleotides, releasing free uracil and leaving an apyrimidinic (AP) site.
Identifier: GO:0043739
Synonyms: GU mismatch-specific uracil-DNA glycosylase activity; MUG
Parent terms: is a uracil DNA N-glycosylase activity; is a pyrimidine-specific mismatch base pair DNA N-glycosylase activity
Aspect: molecular function
Evidence codes: IEA electronic annotation

Genes annotated directly (1):
- TDG (thymine DNA glycosylase): enables, IEA
